Compound: somatostatin
Organism: Rattus norvegicus
Source: DrugCentral

Targets (7):
- Oprd1 (opioid receptor, delta 1): pIC50 5.7; gpcr
- Oprm1 (opioid receptor, mu 1): pIC50 8.22; gpcr
- Sstr1 (somatostatin receptor 1): pIC50 9.7; gpcr
- Sstr2 (somatostatin receptor 2): pIC50 9.7; gpcr
- Sstr3 (somatostatin receptor 3): pIC50 9.7; gpcr
- Sstr4 (somatostatin receptor 4): pIC50 9.7; gpcr
- Sstr5 (somatostatin receptor 5): pIC50 9.07; gpcr
